TFAP2A
Homo sapiens, Harmonizome dataset ChEA Transcription Factor Targets

transcription factor AP-2 alpha (activating enhancer binding protein 2 alpha). The protein encoded by this gene is a transcription factor that binds the consensus sequence 5'-GCCNNNGGC-3'. The encoded protein functions as either a homodimer or as a heterodimer with similar family members. This protein activates the transcription of some genes while inhibiting the transcription of others. Defects in this gene are a cause of branchiooculofacial syndrome (BOFS). Three transcript variants encoding different isoforms have been found for this gene.[provided by RefSeq, Dec 2009] (NCBI Entrez Gene Database, 7020)

Link: http://www.ncbi.nlm.nih.gov/gene/7020
Set type: transcription factor
Association: target gene-transcription factor associations from low-throughput or high-throughput transcription factor functional studies
Measurement: association by data aggregation

Genes (1897):
KRT2, MYL9, HOXC9, SPATC1L, OR6M1, DDX39A, ACSM1, MEG3, TIGD3, ZNF185, CTCFL, NAB2, ZNF287, PCDH11X, RASL11A, FBXO33, MFAP1, GABRA5, CD63, KLHDC4, WNT10B, FERMT1, SCARF1, ASB16, PER1,
MCTP2, SNAP29, PLCB2, PMP22, SERTAD3, SKA2, PMFBP1, TCL6, NUP160, NALCN, HSBP1, MAGEL2, CWC25, OR4X1, TM4SF5, MIDEAS, TSHZ2, ARHGEF17, ZNF236, DIABLO, ANKRD27, OR4D10, CCL11, LENG9, CACNA1C,
ARPC3, ICE2, NR1D1, GATA1, NHERF1, MTNR1B, VPS36, POLDIP2, MMAB, HOXC8, FLII, RPL36AL, LDHAL6B, KNL1, ZNF177, TTC17, KRTAP5-11, KIR2DS4, GATAD2A, FLYWCH1, FAR1, UBXN6, PRND, ATXN3, SNAPC1,
CYP27B1, GRB2, ZNF582, TK2, KCNJ5-AS1, SYNGR1, MT1X, EIF2AK4, MICAL2, EMC9, UBL5, NDP, ARL6IP1, SMYD4, ZNHIT2, SPAG7, FARP1, RNF128, FGF13, ARMCX6, PTPRB, MIMS1, KRABD4, SAFB2, DDX23,
HOXC12, ZNF546, MCM3AP, CDC25B, OR1E2, ADCYAP1, DUOX1, OR11H4, VPS4B, TNFRSF19, KRT15, APOA1, GREB1L, SPATA8, MSN, RTN3, ARK2N, GK, MYADM, PNPO, GNAO1, CA12, ANO8, SRGAP1, MMP8,
DHRS1, MTHFD1, COLEC12, KRTAP4-8, CLIC2, GIPC1, HORMAD2, SLC22A11, SLC35C1, EPOR, LTBP4, ITGA3, AP5S1, FAM161B, SPAG9, IL16, RPL17, MOCOS, NEDD4L, FRMD6, MS4A4A, OR4C13, WNT11, NOS1, ANKFY1,
VPS18, MYO18B, WT1, ZBTB44, GOLGA3, DNAH17, PRKCG, DPP9, HOXB2, PSMC6, TYMSOS, SLC35E3, PITPNM1, RRM1, DHRS7, HTR2A, GPR108, RBMS2, C3, OR10A4, ZNF132, KRT23, COX11, CHD8, PRKY,
KRT10, PHF12, OR51B4, MC4R, ABCG1, PC, UBOX5, ZNRD2, HSD17B12, COQ8B, CBY1, ABCB9, PROKR2, PRR4, DUOX2, PELI2, CALM1, RPL3, CETN2, CLN3, BTBD3, MCAM, BPIFC, IL1RAPL1, NTS,
RPS19, TOMM34, GSPT2, CCL17, KIR2DL1, NLE1, ZNF668, EXD1, TSR1, PACSIN3, DTX3, CD82, ADRM1, LTBP3, CST9, KRT18, CYTH4, CYP4F8, GIPC3, FBXO34, ARHGAP11A, CDC27, ANKRD40, POLR2M, VIPAS39,
FREM2, DCUN1D3, NXPE4, TOP3A, PPP6R3, ST3GAL2, TLR8, SLC43A1, ZNF446, KARS1, ZNF420, AURKC, ZNF385A, DCPS, CD320, FOXP3, RBM4B, GDF5, OR52K3P, GRP, SPATA13, PIAS2, PATZ1, ALG10, PKNOX2,
PLEKHH1, USP22, ZNF19, CXCR3, OR51L1, XAB2, CYLD, SSH2, CAVIN1, SSH1, MAP3K12, ITPR2, SEC23A, ZNF268, CPNE8, VASP, TUB, KRTAP13-3, OR8I2, WDR59, CHST4, ZBTB16, CFAP53, DDT, KIRREL3,
ZNF83, CATSPERB, ERC1, PBDC1, TRMT5, OR51G1, CORO1C, YPEL4, ZNF592, CIAO2B, CNOT12, GABRE, HIGD1B, HDAC6, DLEU7, POLR2L, ADAMTS20, XRRA1, ABCD2, PCDH17, YARS2, P2RY4, SV2B, GVINP1, MTRF1,
PROSER1, CHMP2A, IL1RAPL2, GPR101, GPM6B, CDK16, BMF, SAMD4A, MYH14, ROBO3, TECTA, SMIM11, MSRB3, WDHD1, SPECC1, TTYH2, TLN2, ANP32A, HOXC10, COX8C, SS18, KAT5, ARHGAP20, CLEC4A, RPL27A,
RRP8, MRTFA, RTN2, RNF138, TUBA8, CCL16, OR52K1, CCL1, ASIC2, DUSP14, RNF152, CTRL, CTDSPL2, PRICKLE3, RFPL1, EPYC, ANKRD29, OR51B5, OR4D1, KRTAP4-4, SLC35A2, SLC4A8, GEMIN4, MICU2, SLC38A5,
RDH13, BRD4, AMPD3, PTOV1, MINDY2, ARRDC4, POC1B, RAB27B, KIF22, TSKU, VWA5A, ZZEF1, LIMK2, ZP1, MCF2L, OR8B2, FAT3, LYSMD2, TGM2, NCAM1, OR56A3, MMP27, ABHD3, ALYREF, SLC35H1,
OR2D3, PPP1R13L, DDX11, PSMC4, ATXN2, NKX2-1, TRPM1, TMX4, HASPIN, TMED2, OR5B17, GART, PHKG2, WFDC5, EXOC5, KRTAP3-1, ALX4, HNRNPM, NOX5, TAS2R14, CSRP3, KRTAP6-3, RPL41, MIP, DEAF1,
TPCN2, UNC13D, CDH22, SAXO6, UBE2S, HNRNPUL2, GPATCH2L, ANAPC7, KCNC2, ZNF587, GANAB, ADGRG4, SLC39A2, VPS16, GPR50, EIF3L, MYH3, CYP46A1, ZNF609, GGA2, ARHGAP6, PLEKHG3, C1QTNF5, HSD11B2, RBM14,
PSMD3, KCTD1, GNG2, PSMD12, SINHCAF, BRCA1, PRIMA1, GUCY2F, SFI1, OR8B8, KPNA3, ARL17A, CCNE1, ZMAT1, USPL1, DDI1, SCAMP5, CHMP4A, SBF2, DHRS7B, LRP1, C21orf58, MUC16, SMARCE1, OLFM4,
PCED1A, HCCS, CRTC1, OR8U3, TOB2, CIDEA, ZNF341, VTN, OSER1, HEPHL1, SLC6A4, CARS1, LINC00469, MIA2, SNAPC5, TECR, TWF1, GALNT1, BCR, TCEAL4, OR5B3, MED16, COPE, SNURF, ZBTB21,
OR4N2, DIPK2B, SNAP25, DCAKD, SRSF1, CORO6, PAX6, GSS, TNP2, AP2A2, SELENOH, SH2D3A, MBNL2, FCHSD2, EI24, FBXO31, RAB3IL1, SLC15A4, DPP8, SLC25A6, HOMEZ, OR8H2, CT55, IL31, OR3A3,
ASCC2, CEBPE, L3MBTL1, SLC39A3, CDRT4, ADAT1, GPR119, PICALM, ADAMTSL3, NLGN4X, OR8G5, GSDMB, COQ9, RAC3, TOX2, DYNC1H1, ZNF585B, AXL, CLEC7A, NOS2, CMTM2, DNAI2, RMDN3, PIM3, APP,
TUFM, ATP13A1, KLK2, FERMT2, RASGRP4, DEPDC5, RAPGEF3, TTC7B, ITGA11, MBP, SPRY3, HDAC5, FGFR1OP2, KCNQ1, CDR1, LRRK1, NXPH3, PMEL, SF3A1, OR10G8, CSNK1G2, CDCA5, PFN1, KRTAP4-2, SUZ12P1,
TEX13B, DTNA, ZNF350, OR1A2, CSNK1E, IGHG1, PEX16, MYCBP2, ATXN10, TBX5, ZNF500, FMNL1, IGLC2, TMEM102, HAGH, BBS4, COG8, PIEZO1, TMCO5A, ZNF597, VSIG2, TSSK4, POFUT2, VSTM2L, INTS2,
TMEM186, EEF2, ABTB2, CDR2L, ITGB3, RCE1, TTC19, OR52M1, MEFV, SIDT2, PPP1R12A, ARHGAP17, MAF, CACNA2D4, BCO2, AHNAK, TEAD4, GNPTAB, DAPK3, PELP1, DLG4, TCP11L2, MC3R, RPA4, UQCRC2,
ADGRE5, FBXO46, ALDH6A1, PEX5, TTC8, STX10, NR4A1, ACAD10, ANKRD12, SNX5, FXYD6, NDUFAF1, SMPD3, P2RX2, IRAG2, ESRP2, TRPV1, ABCA7, ZNF528, LRRC4C, TAF10, RSL1D1, A2ML1, CDCA3, DNAJC3,
TGIF2LX, TMEM184B, EMP1, LARGE1, OR5M11, MRC2, TIMM8B, NOD2, KRT9, IRF9, ESF1, CXorf38, AQP9, ERH, INPP5J, PTS, NRGN, FANCI, RELT, CA5B, TRAV20, PPP1R1B, RGMA, CHORDC1, MUC2,
NEDD4, DNAJC28, CLIC6, PPP2R5E, ZNF471, SIK1, JAM3, MSL3, ELK1, NETO2, SPIRE1, RFX4, ATP8B4, MARK2, ADRA1D, TXNDC11, GGT7, FOXC2, ELAC1, ATRN, SOX5, TNFSF13B, SPC24, CDKN3, SACS,
MYO5B, PPP2R1B, RAB43, VPS33A, PKM, HTR3A, SGTA, KCNE1, SIRPB2, ONECUT2, SLC14A2, ZNRF3, KIZ, WARS1, ESYT1, SLN, ACAA2, MICAL3, NXF2, OGT, TENM4, PCNX1, PPP1CC, CEP152, AP1G1,
SH3BGRL, KRT85, IKZF4, BAZ2A, MAGEB3, DHX34, TMEM255A, RAB3D, SYT16, NCF4, LTBP2, ADAMTS18, WNK3, SEZ6, SEPTIN4, ZNHIT3, NECAP1, DENND5A, HPRT1, HMGB3, FARSA, STAB2, PRH1, NUP88, AATF,
OR1S2, TAFA5, NLGN3, CRTC3, TRMT2B, ZNF574, CLDN14, RABGGTA, SCPEP1, DNAJC5, CRIPTO3, GTSF1L, TSC22D3, WNT5B, BCAR1, GPRC5D, CENPI, ETFB, SLC9A8, PLEKHA7, FGF16, DONSON, CHRNE, NOXRED1, CRLF3,
VPS35, THRA, DGCR8, DERL3, OPCML, RTN4R, ATP5MC2, DNAH2, ATP5MG, DNAH9, BPIFA1, MAP3K15, ACOT9, CEBPA, TMC6, DDX47, SLC38A1, IGLV6-57, TCL1B, NAV2, ADGRD1, RLBP1, PPP1R16B, GABRQ, SYP,
MAPK7, CTDNEP1, TMEM74B, FLCN, RBM39, PLEKHG6, LACRT, SLC39A11, OR5A1, SDK2, PRSS21, HTATSF1, MAP2K6, SRMS, KDELR3, VDR, TSPAN16, OTUD5, KSR1, YIPF6, IL18BP, LGALS4, SLITRK4, SKA3, DPEP2,
ACTR6, KLK5, APBA3, XPO4, SLC17A6, SEH1L, WDR44, TLR5, LOXHD1, LIPC, FRMPD4, TBCD, ZNF551, SLC6A15, FTH1, POLD3, CES5A, PRPSAP1, BRS3, RBX1, TRIM47, GALNT18, MRPL17, LGALS13, RENBP,
OR52A4P, DACH2, ST13, GTF2H3, IRAK1, PCSK7, TMPRSS3, DDX55, OR9I1, CRY2, BDNF, SLC9A7, LINC00305, PTPRA, SERPINB2, SPATA19, ARHGAP35, H19, CFL1, GCNT3, HNRNPL, CDKN1B, RNF6, GALC, ATP9A,
ARFRP1, PANX1, SMARCA1, FUNDC2, SAMD10, NCOR2, GALNT8, SNRPB2, ATP6V0C, PDE1B, CAPN6, TFF2, CLUL1, OR7C2, HNRNPUL1, UVRAG, TSFM, PRB3, PFKFB1, C1QTNF6, LMO1, CCNQ, BORCS6, NFATC2, RBBP6,
ZSCAN2, ZNF419, OR8H1, GJC1, MTMR4, HIRA, FBXW10, EIF3C, OSBP, EIF4A1, GAS6, ZNF48, NRIP2, NPAS4, FAM222B, OR2AT4, COX8A, GCGR, RAB8A, CLPB, STT3A, SLITRK5, SIX6, WNT9B, VTI1B,
ELANE, CYP4F3, OR52E8, PKIG, PAPLN, NFYB, TMED3, SMAD4, COL4A2, RSAD1, PARP16, CMAS, JOSD1, RAD51D, HIRIP3, ZNF384, TRA, CNGB1, DNAH10, UBE2O, SYTL2, ARHGEF6, PIK3R2, KLHL28, DRC7,
OR7E18P, POU2F2, CTPS2, CBX2, HOXB6, LETMD1, DET1, NOSIP, BACE1, EIF4ENIF1, CDK8, SNX12, SYMPK, BOD1L2, ZNF337, PPP2R5C, SNX33, ELF5, GPRC5C, RHEBL1, FAM76B, SIPA1, AOC2, SUGT1, DHPS,
CACNG3, ZNF516, ESR2, TMEM88, IL10RB, CENPM, GRIA4, CHST14, OR4C3, TRAF6, RPS16, TRIM65, ADM, HDAC7, EEF2K, OR5L2, PA2G4, TEX2, IL13RA1, RFX1, L3MBTL4, LHX5, CCDC88C, TNRC6C, SPATA32,
MEIS2, PLEKHG4, RPL21, PCDH20, RIN1, FBXO7, USP11, EDNRB, GRAP2, RYR1, ADORA2A, GAPDH, RRAGB, LHB, TCEAL9, VAMP1, EIF6, DPF3, KIR2DL3, PLCB4, KRT3, USP51, CTR9, RIPOR1, ARHGAP9,
APOL3, SUGP2, CLPP, TPM1, RDH16, GPR84, COG4, PDHA1, MPP1, SLC16A2, ANKRD10, CAMTA2, SLC35D4, SLC39A13, BRD1, OR51F2, ZNF18, RNASE11, RHBDL3, POLR3E, SYT1, ATP11C, IL4I1, CCDC43, CPNE1,
MRPL12, ZCCHC14, B3GNT3, GREM1, CHAMP1, ARL11, SEPHS2, CBR3, CCL2, CELF4, ASB9, DAZAP1, IKZF3, SYT9, ITSN1, CSNK2A1, KMT5C, CECR2, CCT2, CLDN2, STIP1, PROCR, RTN4RL2, KRTAP5-1, TAF1D,
ZNF563, MGP, URI1, SDC4, NUAK1, ANKRD11, ZNF23, NPC1, CD2BP2, PLD2, RAG1, HEBP1, SNX19, SYNE3, KDM2A, NAGPA, ZNF532, DNHD1, AKAP14, SPATA25, IDH3B, CIDEB, COL18A1, OR8A1, CYSLTR1,
TMPRSS5, SCML1, ADCY6, TIMP3, CHMP4B, KLHL1, GRPR, OR6A2, SGK2, UCHL3, MYH10, TMCC3, ARL14EP, NTN3, GRWD1, SPO11, RANBP10, BSCL2, PRG2, ATXN7L3, KIF23, RP2, ZNF135, MRPL39, ALOXE3,
CHRDL2, ZNF133, SELPLG, CCDC33, PPP6R1, RARG, ALPK3, STAC3, HM13, ALDH3B1, SERPINA3, CRYBA1, YES1, KNSTRN, CRX, PHC1, TNMD, HES7, ZNF423, TNNI3, NUMA1, WEE1, ZNF667, SCN2B, TNFRSF1A,
TM2D3, CFL2, GPT2, PLCD3, GAS7, CCKBR, WDR18, LINC02693, CABLES1, PPIP5K1, PCNA, ZCCHC2, DHX8, CSTL1, SNAI3, GMFG, EFL1, CX3CL1, SAFB, DYRK1A, ACSBG2, CD59, CLASRP, GABRG3, EEF2KMT,
HIPK3, ALG9, CEP164, STARD13, ZNF444, ZSCAN18, CBLL2, IL2RG, UACA, SLX4, DLG3, GAL, GPRASP2, EPCIP, IGSF22, DVL2, PLCZ1, SLC3A2, DYNC1LI2, PITPNB, CHM, PLCG1, SLC24A4, MYH9, GNAZ,
DDHD1, TOP2A, LMTK1, OR6C3, MID1, UFD1, MT2A, DNAL1, GPC4, SCGB1A1, FASN, NAP1L2, ARFGAP1, YBX3, ALDOA, HYOU1, GRIK5, BHLHE41, OSBPL2, NUMBL, MLYCD, RAB38, TANC2, UBL4A, LNX2,
OLFM2, SCYL2, ZFP36L1, RAB5IF, MBTPS1, FBLN5, ACAT1, PIP4P1, OR1S1, KLF8, MYF5, KIF18A, EOLA1, FOXJ1, ARAF, RASL10B, MNAT1, MAGEB2, MTA2, FLNA, SLC6A13, EPN1, MGA, GOSR2, SCN8A,
SMOX, MBNL3, PHF8, TMEM25, NLRP1, RNF121, EED, SPOP, CNMD, PIM2, MAP1LC3B, SCN1B, MOAP1, BRWD1, CHD3, ACTR10, WNK1, PIR, ETS1, HS6ST3, TULP3, BTBD7, LINC00315, CARD14, DGAT2,
TMEM242, THAP12, MAGEC3, GNS, ITGA2B, KRT7, OR8B12, TMEM11, TIMM17B, OR5AK2, CDH5, ZNF106, SLC6A2, SCO2, HDDC3, STK24, OR4D6, ARHGAP4, EIF2S2, EPN3, AKAP13, NDRG3, SLC25A11, MAGEE1, FBXL20,
PHLDB1, CCNB3, PPP1R12C, PIP4K2B, DNAJC14, BDKRB2, OR52B2, TNS2, RPL26, IFT140, TUBG2, PTTG1IP, LAT, OSBPL1A, MXRA5, GGA1, SLC39A6, ADGRG2, ACOX1, MB, LGI4, TMED6, ZNF75D, PTGIR, SLC43A2,
SLC67A1-AS, TFDP1, EYA2, APOL1, LEO1, PANK2, HBB, NRXN2, PJA1, KCTD10, ZNF581, ITGA7, DNAJC7, NKAIN4, LGALS2, SLC37A2, RAD51, CHEK2, WNK4, SLC16A13, CCDC34, GOLM2, CRLF2, DYNLL1, INO80,
HERC1, ARFGAP2, MRPL51, IL13RA2, TSPYL2, RAB6A, OR4C15, NKAPP1, CCNT1, TM9SF1, MALT1, COL5A3, EFNB1, MRO, TRPC5, ZDHHC15, CEBPG, OR4D5, DCUN1D2, ZMYM3, ZNF562, STARD6, RHOF, KLRK1, KLHL36,
CBLN2, PDZD11, PHB2, ART5, ASF1B, STK4, OTOP3, MC2R, FUS, OR2C1, CCDC38, DNAAF1, RBBP8NL, DNAJA4, ARMH4, ZNF286A, RPL23, MLLT6, PLP1, RPL18A, PTPN11, NXN, AMIGO2, NPFF, MAGEA9,
SLC13A5, RABL2B, OR8B3, RPS27L, GCN1, POLA1, SERPINB13, POU6F1, TGIF2, OR3A4P, BOLA2, GIT1, OR51I1, SSRP1, PDS5B, DENND2B, PEX26, COL4A1, CDC6, KRT8, GIT2, SCFD1, OR51G2, SLTM, NFE2,
MUC15, ZPR1, DAPK2, LPAR4, MCTS1, KCNH5, IGHG3, GPRASP1, PPP2R3B, GLA, EIF4G2, NF2, CLK3, TAS2R13, PSMC3, POLR2A, SIGLEC9, TGM5, CAPN3, EXOSC5, BET1L, OR2D2, ALDH1A2, NPC2, TRIM68,
USH1C, LRRC57, PDE9A, CDH11, DHH, PDCD5, CRYBB3, PIP4K2C, POLE, TBC1D2B, NOL4L, SLC1A2, CEP295, PLEKHB1, ABCG4, SNUPN, APLN, KDM4D, ARHGAP23, CAMKK2, MARK3, DGLUCY, SNRNP70, WFDC9, MAP2K1,
IMP3, MED24, SPTLC3, RCVRN, SENP1, CDH4, RNASE9, NXF4, NR1H3, KIAA0753, SAT1, DIAPH3, KLF1, NAGLU, CYB5R3, LBP, MLLT1, KIF21A, MAGEA1, WBP11, KMT5B, BCLAF3, SLC24A3, CXCR5, FAM156A,
PPP2R3C, NTRK3, USP14, ARHGEF9, AMOTL1, CHID1, ACKR5, ELF1, ZFHX2, NAPA, AACS, SLC25A1, ZNF559, CABP5, UNC119, CNTNAP4, MIPEP, PTDSS2, SBNO1, DDX17, PARP6, PLET1, CACNG2, ZNF136, RNF213,
ZNF875, FCAR, GDPD2, SETD3, VPS13C, OR4A47, CNOT2, NUP37, TEAD2, SIAH1, MBD1, ZNF331, CYP1A1, MROH8, DAAM1, OR10G3, ARR3, RARA, LIG3, SPSB2, ZNF565, KIF26A, ABCC4, KRTAP13-1, EPS15L1,
PPP5C, EPB41L1, PNMA3, C21orf91, LDOC1, OR4X2, ATN1, COA4, NTAN1, LPXN, OR51M1, TNNT1, GNAS, ARMC7, SLC12A6, LINC00526, GATA6, CTSC, STK38L, OR5F1, AP3S2, NOP56, COL1A1, CHD4, SNU13,
ZBTB32, NSF, TUBB6, SPEF1, GPRC5A, BDKRB1, CHRDL1, FGF14, SRRM2, DCX, MPPED2, KDM6B, ASXL3, RPL38, TOMM40, NPAT, SERF2, TIMM22, FNBP4, KRT19, SMG6, MYOM1, MYOCD, KLK7, DNAJA3,
ENOX2, OR1D4, MTUS2, RCBTB1, ADPGK, BPIFB4, CKB, WAS, PIGA, OR7G2, TRMT1, EML2, ATP9B, IPO5, PCYT1B, GLP2R, SUOX, RECQL, BLOC1S6, GALNS, COG1, ISL2, CBX8, GFAP, TEFM,
NXF3, NEFH, SLC7A9, MRTFB, MID1IP1, USP35, MFSD12, UXT, NECAB2, TRO, KCNN1, GMEB2, CMKLR1, MMP28, HNF4A, DNAH3, EPB41L3, SCYL1, AKAP3, ARRB1, DENR, TRAF4, GSTT2, DHX35, INPPL1,
TBX22, EXOSC6, ANO1, PDZRN4, RNF111, ITGBL1, VAMP7, PSMD10, PDE4C, TAF4, ABCA6, CHMP1B, GAS2L3, JUP, DCTN2, NPEPL1, DAGLA, FKBP1A, HROB, LRRC74A, RTL5, GADD45B, HYDIN, NCLN, LMAN1L,
TMEM100, COX16, SLC24A5, OR6S1, SF3B2, RIN3, ARF3, CD226, OR52N1, TMED8, GPR139, STX5, CNOT1, ZNF229, NDRG4, CDKN1C, USP43, MYO7A, RPS17, DSC2, TIMM50, FMR1, PCDH8, KRTAP5-6, DOCK9,
CNOT3, PPFIBP1, LSR, NRTN, MUM1, KLK4, DHODH, VKORC1, HOXB3, OSGEP, MC5R, CSTF3, KRTAP9-4, SERPING1, SNAI1, WFDC1, SOX6, ATF7IP, PLXNC1, KRT34, PACSIN2, KATNAL2, DLG2, JPT2, ADORA2B,
MYH7, CDH20, MAB21L1, OR52K2, WWP2, TYROBP, OR8D2, BTK, RNASE4, SORD, RNF34, CCNL2, OLFML1, MYH2, MYO1C, ST3GAL4, HPS4, ZNF566, FGD6, TMED1, RCOR1, TMEM63C, ARX, TGDS, MS4A2,
VPS26C, SLC10A2, ITGB4, METRNL, MED12, PTPRS, CCT8, WSB1, KRT14, HOXB5, EMC8, SSTR1, PPY2P, SCNN1B, BCL9L, TMC5, RAB22A, ZNF416, TSHZ3, NTN4, ALKBH5, APBB1, DUSP9, MLXIP, MYO15A,
ALDH1L2, OR5AS1, DLGAP5, DOP1B, NOP2, MAPK4, KCNAB3, PTPRR, RNF157, RNF135, DDX28, TP53BP1, SYNE2, ASB12, ZNF41, TPGS2, CEACAM5, PAPOLA, PRR12, SIGLEC10, PKD1L3, RUNX1, SPANXB1, MYO18A, CD276,
LHFPL1, KRTAP10-3, MON1B, LRIG3, MED31, PHAF1, ASCL2, DRP2, TAGLN, CFAP251, TRIM3, CDK11B, CPAMD8, OSBP2, ZNF24, GNGT2, EGLN2, JPH2, CFAP161, OR51D1, MYBBP1A, SLC38A2, TRIM66, KEAP1, CEP83,
GRN, CBL, KRT35, OR5AU1, AGAP2, LAMA3, SAMD14, PYM1, ZNF641, CYB5A, EFS, CHD6, TLCD1, DGKZ, TSPAN3, SF3B3, GNB1L, VSIG4, DSCR9, RNF169, UBALD1, LMO3, CEP128, PTPRM, CASP12,
KRT28, AJUBA, IMPA2, ATP2B3, ELMO3, HMBS, CHSY1, PCGF2, NFIX, OR4C16, METTL16, IQCN, SREBF2, INTS6L, ITGB7, MFAP4, DUT, FHOD3, SMARCD2, MTA1, MTCP1, RSF1, BEST2, TICRR, KAT2A,
PNKP, LINGO1, ESCO1, AHSP, ZNF140, MEX3B, OR5D14, FADS1, MED13L, ISOC2, SHF, CPNE2, FBF1, SERPIND1, OR4B1, KCNJ1, OR1E1, GRAMD1A, ESPL1, PIN4, IQSEC2, OR6T1, SEMA6D, SPMAP2, IGFBP4,
DDB1, ZNF536, MUC6, PFDN5, IFI30, CGB3, ACTR5, SLC38A4, AKTIP, BCOR, TRIM48, ZNF335, NXF1, PRKAB1, STRN4, ADAMTS10, RIT2, PCSK6, CATSPER2, IGF1, HEPH, ZFHX3
